Gene list: SW 620
Species: Homo sapiens
Database: Enrichr library DepMap CRISPR GeneDependency CellLines 2023
Set type: genes whose CRISPR knockout reduces the fitness of a cancer cell line
Resource: https://depmap.org/

Genes (346):
TWNK, MRPL24, NSMCE1, TEN1, NPM1, RNF40, COX19, NAA35, TEKT4, BOLA3, GFM1, STN1, BMF, BET1, OR10C1, DARS2, PCED1B, SDHAF2, PTBP1, CCDC51, MRPL9, NDUFS1, GRAP, NDUFA5, CMIP,
DLST, GGT1, SOX9, CMC1, RCOR2, XRCC2, BRI3, MRPS7, CTNNB1, ATP5ME, GCSH, TSC22D2, AIFM1, CDCP2, KRTAP12-4, ADAT3, ACOX1, PDZK1, EDC4, CWC25, KIAA1143, RRAD, NDUFB8, COA6, COX6C,
MRPS18B, UBE2V1, C9orf78, MRM2, RCC1L, KRAS, MRPS6, PNISR, NSUN4, COX5B, CAD, MYB, NFE2L3, WARS2, RPL6, UMPS, CEP131, TYRO3, LARS2, FH, SNRPD3, RPL21, YAP1, MZT2A, NDUFA8,
UBIAD1, SMG1, NDUFS2, IMPDH2, UBA5, ISCA1, MRPL18, STAMBP, MRPS9, ATP5MG, PHF12, NXT1, PSMB11, MTHFD1, KDM8, WDR70, CARS2, GSDMA, DNLZ, C17orf58, CTC1, LIAS, METTL17, NFYA, RAB10,
RPL23A, HSF4, RHOA, KRTAP10-9, RPRD1B, INHBE, FBLIM1, MXRA7, GPATCH1, C16orf86, CDK6, POLR1G, SLC1A5, TNPO1, COA7, TRIT1, GLUL, NDUFB5, KCNA10, SULT1A1, CHTF8, AHCYL1, PLEKHM1, MTFMT, HYDIN,
OR1E2, ATP5MC1, SSBP3, UQCRQ, LCE1F, UFM1, TMEM230, AARS2, NAMPT, NDUFA2, DHX35, NME6, FOXO3, ZNF593, MRPL16, GTPBP10, INTS4, TAF13, NME2, MRPL15, KRT33A, SETDB1, KRTAP5-3, NSMCE2, STARD7,
SLC25A51, NDUFA6, RPS10, TCF7L2, ATP5PF, IBA57, PNKP, YPEL1, CDC42SE1, GATB, AQP7, USP18, MYBL2, VOPP1, IGLON5, PTDSS1, SLC25A5, KRTAP4-3, RPL15, ADSS2, RARS2, KGD4, EBPL, TLE3, PFAS,
MYG1, UQCC2, COQ7, RPL7L1, LST1, SLC25A26, HARS2, ZNF322, GLRX5, WDR36, FAM50A, ENSA, EEF1A1, RPSA, SHISA5, MTG1, TCERG1, PPA2, GGTLC1, AK2, MRPL28, POU6F1, TKT, UQCRB, KPNA2,
NDUFB6, HSD17B10, COX6B1, MCMBP, PTMS, DHODH, RNF168, EARS2, ORC3, CXCL2, CACNB3, TDG, NDUFV2, ACD, MPPE1, FIS1, MYBPHL, AGRP, SCG5, PTCD1, NDUFAF6, UQCR10, PC, WWP2, CDH11,
RTTN, NDUFB2, SDHA, RRN3, NDUFA1, NDUFAF3, IGFBP3, CRYGD, TOR2A, RPL13A, PARS2, PRORP, LCE1B, FLII, NPEPPS, MIMS1, LRRC37A3, PET117, PARN, MRPS25, JMJD6, NDUFAF4, TSPAN11, PPP1R1A, LCE2C,
AP3S1, NDUFC1, RTN4IP1, COQ2, SPATA31A7, CYC1, KEAP1, TNS3, NF2, CBFB, MED10, ZFAND5, ALX3, NDUFAF7, MRPL50, HIGD2A, PHAF1, IRS2, IDH3A, SLC25A38, TXNRD1, NDUFB4, UBE2S, MRE11, RAB6A,
KRTAP21-1, MYCBP, DROSHA, NUBPL, METTL1, PKD1L1, ATP1B3, MRPL46, FCGR1A, ANTXRL, PHC1, COA5, LSM12, DPY30, ENKD1, RTRAF, RNASEK, MRPL58, GART, DLD, YWHAZ, CYB5B, RAF1, NRDC, MRPL14,
METTL15, RPL35A, SDHB, TMX2, CIRSR, DDX1, COX14, JAZF1, NCOA4, RPL36A, SMPD3, ZNF622, GOLGA6L6, KLF5, PITRM1, NUTM2A, KIAA2013, SLC4A7, PDPR, TMEM242, PIGH, SMIM3, VEZT, RRP36, RPS2,
CDCA3, KRT86, ZNF658, COXFA4, TMSB10, SPRR1B, ZBTB39, OLFML3, MLX, MATCAP1, ATIC, MTRF1L, TRMT10C, LEMD2, CTRB2, POT1, OR1D5, MIX23, VTI1B, SFTA2, SLC20A1
